# trichothiodystrophy

Organism: Homo sapiens
Source: Rat Genome Database disease ontology annotations
Evidence codes: EXP inferred from experiment; IAGP association of genotype and phenotype; ISO sequence orthology

A syndrome characterized by sparse, brittle, sulfur-deficient hair that is easily broken and in more severe cases delayed development, significant intellectual disability, and recurrent infections.

Genes annotated directly (5):
- ERCC2 (ERCC excision repair 2, TFIIH core complex helicase subunit): IAGP from ClinVar PMID:11335038; IAGP from ClinVar PMID:15494306; IAGP from ClinVar PMID:15982307; 9 more
- ERCC3 (ERCC excision repair 3, TFIIH core complex helicase subunit): IAGP PMID:9012405
- MPLKIP (M-phase specific PLK1 interacting protein): EXP from CTD
- PLK1 (polo like kinase 1): IAGP from ClinVar PMID:25741868
- TARS1 (threonyl-tRNA synthetase 1): IAGP from ClinVar PMID:25741868

Further genes annotated to more specific terms (7):
- RNF113A (ring finger protein 113A)
- CIROP (ciliated left-right organizer metallopeptidase)
- MARS1 (methionyl-tRNA synthetase 1)
- GTF2E2 (general transcription factor IIE subunit 2)
- AARS1 (alanyl-tRNA synthetase 1)
- GTF2H5 (general transcription factor IIH subunit 5)
- CLDN10 (claudin 10)

Identifier: DOID:0111866
Synonyms: ichthyosiform erythroderma with hair abnormality and mental and growth retardation; PIBIDS Syndrome; Pollitt syndrome; Trichothiodystrophies; trichothiodystrophy syndrome; trichothiodystrophy syndromes
Parent terms: is a syndrome; is a Skin Abnormalities; is a Genetic Skin Diseases; is a Multiple Abnormalities
Child terms with annotated genes: HELIX syndrome (1); nonphotosensitive trichothiodystrophy (6); photosensitive trichothiodystrophy (5)
